synaptic transmission, GABAergic
Drosophila melanogaster, Gene Ontology annotations

The vesicular release of gamma-aminobutyric acid (GABA). from a presynapse, across a chemical synapse, the subsequent activation of GABA receptors at the postsynapse of a target cell (neuron, muscle, or secretory cell) and the effects of this activation on the postsynaptic membrane potential and ionic composition of the postsynaptic cytosol. This process encompasses both spontaneous and evoked release of neurotransmitter and all parts of synaptic vesicle exocytosis. Evoked transmission starts with the arrival of an action potential at the presynapse.

Identifier: GO:0051932
Synonyms: GABAergic synaptic transmission; synaptic transmission, GABA mediated; synaptic transmission, gamma-aminobutyric acid mediated; synaptic transmission, gamma-aminobutyric acid-ergic
Parent terms: is a chemical synaptic transmission
Child terms with annotated genes: gamma-aminobutyric acid secretion, neurotransmission (1)
Aspect: biological process
Evidence codes: IBA biological aspect of ancestor; IDA direct assay; IEP expression pattern

Genes annotated directly (2):
- VGAT (Vesicular GABA Transporter): involved in, IEP PMID:20435823
- Nlg4 (Neuroligin 4): involved in, IDA PMID:24068821

Genes annotated directly: involved in, IBA (4):
- CG8916 (uncharacterized protein)
- Grd (Glycine receptor)
- Lcch3 (Ligand-gated chloride channel homolog 3)
- Rdl (Resistant to dieldrin)

Further genes annotated to more specific terms (1):
rogdi
